Organism: Mus musculus
Source: Enrichr library MGI Mammalian Phenotype 2017
Set type: genes associated with a phenotype

Genes (35):
Kcnk6, Pdc, Drd5, Fkbp1b, Prkg1, Wnk1, B4galnt2, Abcc9, Cd47, Abcb10, Gata5, Npr1, Slc2a8, Slc4a5, Nos3, Drd3, Kcnn4, Lrrk2, Cyp4a14, Dll1, Irs1, Ctsa, Add2, Tlr5, Kras,
Cacnb3, Thbs1, Nppa, Asl, Vdr, Ptgs2, Hras, Eln, Agtr2, Drd2

Set: MP:0006143 increased systemic arterial diastolic blood pressure
